# ATOPIC DERMATITIS

Organism: Homo sapiens
Source: Enrichr library GWAS Catalog 2025
Set type: genes mapped to variants associated with a trait
Resource: https://www.ebi.ac.uk/gwas

Genes (63):
ACTL9, ADAMTS10, ADO, ATF6B, CAPSL, CARD11, CCDC80, CD207, CIART, CLEC16A, CRCT1, CYP24A1, DEXI, DMRTA1, EGR2, EMSY, ETS1, FLG, GLB1, GPSM3, HLA-B, HLA-C, HLA-DQA1, HLA-DRB1, IL13,
IL15RA, IL18R1, IL18RAP, IL2, IL21, IL2RA, IL33R, IL4, IL6R, IL7R, KIF3A, LCE3A, LCE3E, LRRC32, MICA, MICB, MRPS21, NCF4, NLRP10, OR10A3, OVOL1, PFDN4, PPP2R3C, PRR5L, PUS10,
RAD50, RNF111, RTEL1, SLC9A4, STAT3, TNFRSF6B, TNXB, TSBP1, VAX2, XIRP2, ZBTB10, ZNF365, ZNF652
